2-oxoglutarate-dependent dioxygenases (OXRPMO2O)
Drosophila melanogaster, FlyBase gene groups

Identifier: FBgg0001048
Parent terms: subgroup of Dioxygenases (DIOX)
Child terms with annotated genes: Gamma-butyrobetaine hydroxylases (GBBH) (3); Peptidyl-proline dioxygenases (PPDOX) (27); Unclassified 2-oxoglutarate-dependent dioxygenases (OXRPMO2O-U) (14); Jmjc family histone demethylases (JMJC-KDM) (10)

Gamma-butyrobetaine hydroxylases (GBBH) (3):
- CG10814 (uncharacterized protein)
- CG14630 (uncharacterized protein)
- CG5321 (uncharacterized protein)

Peptidyl-proline dioxygenases (PPDOX) (27):
CG11828, CG15539, CG15864, CG18231, CG18233, CG18234, CG18749, CG31013, CG31016, CG31021, CG31371, CG31524, CG32199, CG32201, CG34345, CG4174, CG9698, Hph, PH4alphaEFB, PH4alphaMP, PH4alphaNE1, PH4alphaNE2, PH4alphaNE3, PH4alphaPV, PH4alphaSG1,
PH4alphaSG2, sud1

Unclassified 2-oxoglutarate-dependent dioxygenases (OXRPMO2O-U) (14):
- AlkB (AlkB)
- Asph (Aspartyl beta-hydroxylase)
- CG14331 (uncharacterized protein)
- CG2211 (uncharacterized protein)
- CG30053 (uncharacterized protein)
- CG4036 (uncharacterized protein)
- CG6144 (uncharacterized protein)
- HSPBAP1 (HSPB1 associated protein 1)
- JMJD4 (Jumonji domain containing 4)
- JMJD7 (Jumonji domain containing 7)
- Phyhd1 (Phytanoyl-CoA dioxygenase domain containing 1)
- Plod (procollagen lysyl hydroxylase)
- Tet (Ten-Eleven Translocation (TET) family protein)
- Tmlh (Trimethyllysine hydroxylase)

Jmjc family histone demethylases (JMJC-KDM) (10):
CG10600 Utx Kdm4B NO66 Kdm3 JMJD6 Kdm5 Kdm4A Kdm2 JMJD5
